# MP:0002118 abnormal lipid homeostasis

Organism: Mus musculus
Source: Enrichr library MGI Mammalian Phenotype 2017
Set type: genes associated with a phenotype

Genes (121):
Apobec1, Abcb4, a, Sgpl1, Acadvl, Cebpa, Apoa4, Inppl1, Clock, Hcar2, Tnf, Atg4b, Lpin1, Nr1h3, Foxo1, Mlxipl, Arrdc3, Arsa, Nr2c2, Sftpb, Ldlr, Nxnl1, Nr0b2, Abca1, Abhd5,
Lcat, G6pc1, Rora, Mgll, Smpd1, Cav1, Acacb, Cebpb, Pik3r1, Hsd17b4, Mttp, Irs2, Agtr2, Sod2, Mthfr, Nr0b1, Thrsp, Abcg5, Apoe, Apod, Cers6, Slc27a5, Pcyt2, Cp, Cers2,
Bscl2, C3, Adipoq, Hnf4a, Slc52a3, Abca12, Ppargc1a, Hsd11b1, Angptl4, Agpat2, Ncoa6, Cd36, Scarb1, Bmal1, Cyp7a1, Cbl, Cyp19a1, Mfsd2a, Hsd17b7, Lrp6, Sertad2, Pla2g2d, Asah1, Abca3, Txnip, Esrra,
Abcd1, Sik3, Hadh, Ucp1, Adipor2, Sirt7, Fabp3, Prkab2, Sftpd, Ttpa, Mboat7, Ccr2, Tnfsf4, Dnajc15, Ehhadh, Npc2, Fgf21, Ptgs2, Pctp, Stk11, Adipor1, St3gal5, Gnpat, Sirt3, Npc1,
Lpl, Cyp4a14, Nr1h2, Maf1, Slc2a2, Elovl6, Fabp1, Cidea, Psap, Bcat2, Cyp8b1, Acadl, Pparg, Cert1, Slc37a4, Gpam, Lclat1, Oca2, Xdh, Hadhb
